Skin-regulatory t cell
Homo sapiens, Harmonizome dataset Tabula Sapiens Gene-Cell Associations

regulatory t cell from skin associated with CL_0000815 (Tabula Sapiens)

Set type: cell type
Association: gene-cell type associations by differential expression of gene across cell types
Measurement: gene expression by RNA-seq

Genes (100):
- GPR55 (G protein-coupled receptor 55)
- TIGIT (T cell immunoreceptor with Ig and ITIM domains)
- BATF (basic leucine zipper ATF-like transcription factor)
- FOXP3 (forkhead box P3)
- RTKN2 (rhotekin 2)
- PMCH (pro-melanin concentrating hormone)
- TNFRSF18 (TNF receptor superfamily member 18)
- CCR8 (C-C motif chemokine receptor 8)
- TNFRSF4 (TNF receptor superfamily member 4)
- IL2RA (interleukin 2 receptor subunit alpha)
- TNFRSF9 (TNF receptor superfamily member 9)
- CEP55 (centrosomal protein 55)
- CD7 (CD7 molecule)
- CTLA4 (cytotoxic T-lymphocyte associated protein 4)
- SLAMF1 (signaling lymphocytic activation molecule family member 1)
- FANK1 (fibronectin type III and ankyrin repeat domains 1)
- CD247 (CD247 molecule)
- HS3ST3B1 (heparan sulfate-glucosamine 3-sulfotransferase 3B1)
- ITPRIPL1 (ITPRIP like 1)
- CXCR6 (C-X-C motif chemokine receptor 6)
- ZNF365 (zinc finger protein 365)
- IKZF2 (IKAROS family zinc finger 2)
- LAYN (layilin)
- ZNF282 (zinc finger protein 282)
- CARD16 (caspase recruitment domain family member 16)
- PPP1R3F (protein phosphatase 1 regulatory subunit 3F)
- HPGD (15-hydroxyprostaglandin dehydrogenase)
- JAKMIP1 (janus kinase and microtubule interacting protein 1)
- HTATIP2 (HIV-1 Tat interactive protein 2)
- ZC3H12D (zinc finger CCCH-type containing 12D)
- CLEC2D (C-type lectin domain family 2 member D)
- GBP5 (guanylate binding protein 5)
- IL32 (interleukin 32)
- DUSP4 (dual specificity phosphatase 4)
- CREM (cAMP responsive element modulator)
- TTN (titin)
- PKIA (cAMP-dependent protein kinase inhibitor alpha)
- PRPS2 (phosphoribosyl pyrophosphate synthetase 2)
- UGP2 (UDP-glucose pyrophosphorylase 2)
- TPM1 (tropomyosin 1)
- SYTL3 (synaptotagmin like 3)
- HACD1 (3-hydroxyacyl-CoA dehydratase 1)
- BARD1 (BRCA1 associated RING domain 1)
- IPCEF1 (interaction protein for cytohesin exchange factors 1)
- SYNPO2L (synaptopodin 2 like)
- RASGRP1 (RAS guanyl releasing protein 1)
- FITM1 (fat storage inducing transmembrane protein 1)
- PBXIP1 (PBX homeobox interacting protein 1)
- RAB33A (RAB33A, member RAS oncogene family)
- LAMP3 (lysosome associated membrane protein 3)
- EEF1A2 (eukaryotic translation elongation factor 1 alpha 2)
- AMY2B (amylase alpha 2B)
- MIOX (myo-inositol oxygenase)
- ALDH8A1 (aldehyde dehydrogenase 8 family member A1)
- KLK1 (kallikrein 1)
- PBX4 (PBX homeobox 4)
- CSTB (cystatin B)
- IFI6 (interferon alpha inducible protein 6)
- ADAM12 (ADAM metallopeptidase domain 12)
- ALPK2 (alpha kinase 2)
- MYH7B (myosin heavy chain 7B)
- RAB11FIP3 (RAB11 family interacting protein 3)
- ERP27 (endoplasmic reticulum protein 27)
- PFKP (phosphofructokinase, platelet)
- ISG15 (ISG15 ubiquitin like modifier)
- TMEM38A (transmembrane protein 38A)
- SLC25A4 (solute carrier family 25 member 4)
- LAPTM4B (lysosomal protein transmembrane 4 beta)
- ACP5 (acid phosphatase 5, tartrate resistant)
- RHBDD2 (rhomboid domain containing 2)
- CACNB2 (calcium voltage-gated channel auxiliary subunit beta 2)
- MLLT11 (MLLT11 transcription factor 7 cofactor)
- AK4 (adenylate kinase 4)
- EMC10 (ER membrane protein complex subunit 10)
- DOK4 (docking protein 4)
- STRIP2 (striatin interacting protein 2)
- GSTM3 (glutathione S-transferase mu 3)
- AKR1B1 (aldo-keto reductase family 1 member B)
- SC5D (sterol-C5-desaturase)
- GCHFR (GTP cyclohydrolase I feedback regulator)
- LPCAT1 (lysophosphatidylcholine acyltransferase 1)
- ADAT2 (adenosine deaminase tRNA specific 2)
- STAM (signal transducing adaptor molecule)
- ZC2HC1A (zinc finger C2HC-type containing 1A)
- SLC12A5 (solute carrier family 12 member 5)
- ABCG2 (ATP binding cassette subfamily G member 2 (JR blood group))
- PEG10 (paternally expressed 10)
- CRYL1 (crystallin lambda 1)
- PIM2 (Pim-2 proto-oncogene, serine/threonine kinase)
- SLC16A4 (solute carrier family 16 member 4)
- FDX1 (ferredoxin 1)
- SNTA1 (syntrophin alpha 1)
- PPP1R12B (protein phosphatase 1 regulatory subunit 12B)
- FADS2 (fatty acid desaturase 2)
- RNF152 (ring finger protein 152)
- NEFM (neurofilament medium chain)
- MDH1 (malate dehydrogenase 1)
- AMACR (alpha-methylacyl-CoA racemase)
- PTTG1 (PTTG1 regulator of sister chromatid separation, securin)
- HOPX (HOP homeobox)
